microRNA set: TIM22 mitochondrial import inner membrane insertion complex
Species: Homo sapiens
Database: miEAA, miRPathDB GO Cellular component mature

microRNAs (1):
hsa-miR-483-5p
